B.ppppp
Caenorhabditis elegans, WormBase anatomy annotations

post-embryonic cell of pedigree B.ppppp

Identifier: WBbt:0007078
Parent terms: is a post-embryonic cell

Genes expressed here (1):
- lin-29 (C2H2-type domain-containing protein;Zinc finger transcription factor lin-29): WBPaper00003403
